amino acid:sodium symporter activity
Homo sapiens, Gene Ontology annotations

Enables the transfer of a solute or solutes from one side of a membrane to the other according to the reaction: amino acid(out) + Na+(out) = amino acid(in) + Na+(in).

Identifier: GO:0005283
Synonyms: sodium/excitatory amino acid symporter activity; sodium:amino acid symporter activity
Parent terms: is a amino acid:monoatomic cation symporter activity; is a solute:sodium symporter activity
Child terms with annotated genes: neutral L-amino acid:sodium symporter activity (10); proline:sodium symporter activity (7); gamma-aminobutyric acid:sodium:chloride symporter activity (6); neutral, basic amino acid:sodium:chloride symporter activity (1); glutamate:sodium symporter activity (5); alanine:sodium symporter activity (7)
Aspect: molecular function
Evidence codes: IBA biological aspect of ancestor; IDA direct assay; IEA electronic annotation; ISS sequence or structural similarity; NAS non-traceable author statement

Genes annotated directly (8):
- SLC38A1 (solute carrier family 38 member 1): enables, NAS PMID:10891391; ISS; IEA
- SLC38A2 (solute carrier family 38 member 2): enables, IDA PMID:15774260; IEA
- SLC38A4 (solute carrier family 38 member 4): enables, IDA PMID:33928121
- SLC6A1 (solute carrier family 6 member 1): enables, IEA
- SLC6A11 (solute carrier family 6 member 11): enables, IEA
- SLC6A13 (solute carrier family 6 member 13): enables, IDA (has input beta-alanine) PMID:17502375; IEA
- SLC6A6 (solute carrier family 6 member 6): enables, IDA (has input beta-alanine) PMID:8010975; IEA
- SLC6A9 (solute carrier family 6 member 9): enables, IEA; IBA

Further genes annotated to more specific terms (16):
SLC1A1, SLC1A2, SLC1A3, SLC1A6, SLC1A7, SLC38A3, SLC38A7, SLC6A12, SLC6A14, SLC6A15, SLC6A17, SLC6A19, SLC6A20, SLC6A5, SLC6A7, SLC6A8
